NONMMUG043867
Mus musculus, miEAA, NPInter mature

microRNAs (5):
mmu-miR-185-5p, mmu-miR-329-3p, mmu-miR-362-5p, mmu-miR-423-3p, mmu-miR-670-3p
